Melanocortin receptor 5 (MC5R)
Therapeutic Target Database, clinical trial target

Gene: MC5R
Synonyms: MC5-R; MC2; MC-2
Class: GPCR rhodopsin
Function: The activity of this receptor is mediated by G proteins which activate adenylate cyclase. This receptor is a possible mediator of the immunomodulation properties of melanocortins. Receptor for MSH (alpha, beta and gamma) and ACTH.

Drugs by highest clinical status
Phase 2: MTC-896 (antagonist); JNJ-10229570 (antagonist)
Investigative: MT-II (agonist)
